Organism: Drosophila melanogaster
Source: FlyEnrichr library GO Biological Process 2018
Set type: genes annotated to a Gene Ontology biological process

Genes (20):
- ash2 (absent, small, or homeotic discs 2)
- CG8312 (uncharacterized protein)
- CG8441 (uncharacterized protein)
- chinmo (Chronologically inappropriate morphogenesis)
- dco (discs overgrown)
- heix (heixuedian)
- Hrs (Hepatocyte growth factor regulated tyrosine kinase substrate)
- l(2)gl (lethal (2) giant larvae)
- Mkp3 (Mitogen-activated protein kinase phosphatase 3)
- mts (microtubule star)
- par-6 (par-6)
- park (parkin)
- PRAS40 (Proline-rich Akt substrate 40 kDa)
- Pten (Phosphatase and tensin homolog)
- Rack1 (Receptor of activated protein kinase C 1)
- shi (shibire)
- sktl (skittles)
- Ssrp (Structure specific recognition protein)
- svr (silver)
- wdb (widerborst)

Gene list: negative regulation of protein phosphorylation (GO:0001933)
